Organism: Caenorhabditis elegans
Source: Alliance of Genome Resources curated wild-type expression

Genes expressed here (26):
- aakb-1 (5'-AMP-activated protein kinase subunit beta-1): (Nematoda Life Stage, in situ reporter) PMID:24516399
- alg-1 (Protein argonaute-1): (Nematoda Life Stage, immunohistochemistry) PMID:22448270
- alg-2 (Protein argonaute-1): (Nematoda Life Stage, in situ reporter) PMID:22448270
- C06G1.1 (Lipid-binding serum glycoprotein C-terminal domain-containing protein): (L4 larva Ce, in situ reporter) PMID:25317948
- daf-16 (Forkhead box protein O): (Nematoda Life Stage, in situ reporter) PMID:29493066
- dre-1 (F-box domain-containing protein;F-box protein dre-1): (adult Ce, in situ reporter) PMID:20226563
- F42A10.5 (Protein CDV3 homolog): (larva Ce, in situ reporter) PMID:20226563; (adult Ce, in situ reporter) PMID:20226563
- fln-2 (Calponin-homology (CH) domain-containing protein;Filamin-A;ZM domain-containing protein): (Nematoda Life Stage, in situ reporter) PMID:35575797
- gmap-1 (GM2 Activator Protein family member): (dauer larva Ce, in situ reporter) PMID:36339267; (all stages Ce, in situ reporter) PMID:36339267
- lin-44 (Abnormal cell lineage protein 44): (Nematoda Life Stage, in situ reporter) PMID:23879250
- mig-14 (Protein wntless homolog): (Nematoda Life Stage, in situ reporter) PMID:18160347
- mir-51 (ncRNA): (Nematoda Life Stage, in situ reporter) PMID:20421599
- nhr-25 (Nuclear hormone receptor family member nhr-25): (Nematoda Life Stage, in situ reporter) PMID:19654209
- nsy-4 (Clc-like protein): (L1 larva Ce, in situ reporter) PMID:16880124
- pcbd-1 (Putative pterin-4-alpha-carbinolamine dehydratase): (Nematoda Life Stage, in situ reporter) PMID:24353061; (Nematoda Life Stage, in situ reporter) PMID:25808955
- pkc-3 (Protein kinase C-like 3): (Nematoda Life Stage, immunohistochemistry) PMID:9422779
- plr-1 (putative E3 ubiquitin-protein ligase plr-1): (Nematoda Life Stage, in situ reporter) PMID:24401370
- sma-9 (Transcription factor sma-9): (L2 larva Ce, in situ reporter) PMID:22901814
- snf-3 (Sodium- and chloride-dependent betaine transporter): (Nematoda Life Stage, in situ reporter) PMID:24212673
- str-250 (Seven TM Receptor): (Nematoda Life Stage, in situ reporter) PMID:29293491
- str-31 (Seven TM Receptor): (Nematoda Life Stage, in situ reporter) PMID:29293491
- str-52 (7TM_GPCR_Srx domain-containing protein): (Nematoda Life Stage, in situ reporter) PMID:29293491
- T26E3.4 (RWD domain-containing protein): (adult Ce, in situ reporter) PMID:20226563; (larva Ce, in situ reporter) PMID:20226563
- tomm-40 (Mitochondrial import receptor subunit TOM40 homolog): (Nematoda Life Stage, in situ reporter) PMID:21264209
- Y43F8B.2 (GSKIP domain-containing protein): (larva Ce, in situ reporter) PMID:20226563; (adult Ce, in situ reporter) PMID:20226563
- yap-1 (Yes-associated protein homolog 1): (Nematoda Life Stage, in situ reporter) PMID:23396260

Further genes annotated to more specific terms (88):
- abcx-1 (ABC transporter family G domain-containing protein)
- ace-2 (Carboxylic ester hydrolase)
- apl-1 (Amyloid-beta-like protein)
- arl-1 (ADP-ribosylation factor-like protein 1)
- bli-1 (Cuticle collagen bli-1)
- blmp-1 (B lymphocyte-induced maturation protein 1 homolog)
- btbd-10 (BTB domain-containing protein)
- cdc-42 (Cell division control protein 42 homolog)
- cdh-3 (Cadherin-3)
- ceh-14 (LIM/homeobox protein ceh-14)
- ceh-88 (Homeobox domain-containing protein)
- cki-1 (Cyclin-dependent kinase inhibitor 1)
- cri-2 (Putative metalloproteinase inhibitor tag-225)
- cut-6 (Cuticlin-6)
- daf-3 (Smad protein daf-3)
- daf-4 (Cell surface receptor daf-4;Serine/threonine-protein kinase receptor;receptor protein serine/threonine kinase)
- dmd-3 (Doublesex- and mab-3-related transcription factor dmd-3)
- dpy-7 (Cuticle collagen dpy-7)
- elt-3 (Transcription factor elt-3)
- grl-26 (Ground-like domain-containing protein)
- H10E21.1 (Transposase)
- hpl-1 (Chromobox protein homolog hpl-1)
- inx-11 (Innexin;Innexin-11)
- inx-12 (Innexin-12)
- inx-13 (Innexin)
- itr-1 (Inositol 1,4,5-trisphosphate receptor itr-1)
- let-7 (ncRNA)
- lin-29 (C2H2-type domain-containing protein;Zinc finger transcription factor lin-29)
- lin-4 (ncRNA)
- lit-1 (Serine/threonine kinase NLK)
- lon-3 (Cuticle collagen lon-3)
- mab-23 (DM domain-containing protein mab-23)
- mfb-1 (F-box domain-containing protein)
- mir-230 (ncRNA)
- mir-231 (ncRNA)
- mir-235 (ncRNA)
- mir-237 (ncRNA)
- mir-238 (ncRNA)
- mir-241 (ncRNA)
- mir-245 (ncRNA)
- mir-35 (ncRNA)
- mir-359 (ncRNA)
- mir-41 (ncRNA)
- mir-42 (ncRNA)
- mir-44 (ncRNA)
- mir-46 (ncRNA)
- mir-47 (ncRNA)
- mir-53 (ncRNA)
- mir-57 (ncRNA)
- mir-71 (ncRNA)
- mir-785 (ncRNA)
- mir-788 (ncRNA)
- mir-79 (ncRNA)
- mir-84 (ncRNA)
- mlt-10 (Molting protein mlt-10)
- mlt-8 (uncharacterized protein)
- mom-2 (Protein mom-2)
- nas-33 (Zinc metalloproteinase nas-33)
- nas-36 (Zinc metalloproteinase nas-36)
- nas-37 (Zinc metalloproteinase nas-37)
- nhr-206 (Nuclear receptor)
- nhr-208 (Nuclear Hormone Receptor family)
- nhr-41 (Nuclear Hormone Receptor family;Nuclear hormone receptor E75;Nuclear receptor)
- nob-1 (Homeobox protein nob-1)
- nud-2 (Protein nud-2)
- peb-1 (FLYWCH-type zinc finger-containing protein peb-1)
- psa-3 (Transcriptional coregulator psa-3)
- qua-1 (Protein qua-1)
- R09A8.5 (Protein TEX261)
- rncs-1 (ncRNA)
- sem-4 (Spalt-like protein sem-4)
- sma-3 (Dwarfin sma-3)
- smf-3 (NRAMP-like transporter smf-3)
- smoc-1 (Thyroglobulin type-1 domain-containing protein)
- smp-1 (Sema domain-containing protein;Semaphorin-1A)
- sur-5 (Acetoacetyl-CoA synthetase)
- sys-1 (Beta-catenin homolog sys-1)
- ten-1 (EGF-like domain-containing protein;Teneurin-1;Tox-GHH domain-containing protein)
- tmem-184 (Transmembrane protein 184B)
- ttr-11 (Transthyretin-like family protein)
- ubc-12 (NEDD8-conjugating enzyme ubc-12)
- unc-73 (CRAL-TRIO domain-containing protein;DH domain-containing protein;Rho guanine nucleotide exchange factor 26;Triple functional domain protein)
- vab-7 (Homeobox protein vab-7)
- vav-1 (Protein vav;Protein vav-1)
- vha-17 (V-type proton ATPase subunit e)
- wrt-1 (Warthog protein 1 N-product)
- wrt-4 (Warthog protein 4 N-product)
- wrt-8 (Warthog protein 8 N-product)

Structure: tail hypodermis
hypodermis making up the tail.
Identifier: WBbt:0006978
Parent terms: is a hypodermis; part of tail
Child terms with annotated genes: hyp11 (78); hyp10 (87); hyp9 (82); hyp8 (81)
